# neural retina (part 1 of 3)

Organism: Mus musculus
Source: Alliance of Genome Resources curated wild-type expression
Aspect: anatomical structure
Further genes annotated only to more specific terms: 1304

Genes expressed here (1151):
- Pomc: (TS25, RNA in situ) PMID:29316344
- Tmem14c: (TS23, RNA in situ) PMID:21267068
- Uchl1: (TS27, immunohistochemistry) PMID:22411557; (TS23, RNA in situ) PMID:21267068; 1 more
- Rhoh: (TS23, RNA in situ) PMID:21267068
- Stx1a: (TS28, immunohistochemistry) PMID:32994318; (TS28, immunohistochemistry) PMID:22411557
- Hes6: (TS20, RNA in situ) PMID:18270576; (TS25, RNA in situ) PMID:10851137; 4 more
- Prune2 (prune homolog 2): (TS23, RNA in situ) PMID:21267068
- Slc2a12: (TS23, RNA in situ) PMID:21267068
- Acat2: (TS23, RNA in situ) PMID:21267068
- Mid1: (TS23, RNA in situ) PMID:21267068
- Pbk: (TS23, RNA in situ) PMID:21267068
- Rprm: (TS23, RNA in situ) PMID:21267068
- Vsx2: (TS27, immunohistochemistry) PMID:15893976; (TS23, RNA in situ) PMID:21267068; 9 more
- Abcg4: (TS28, RNA in situ) PMID:19633360; (TS23, RNA in situ) PMID:21267068
- Adam23: (TS23, RNA in situ) PMID:21267068
- Esyt1 (extended synaptotagmin-like protein 1): (TS23, RNA in situ) PMID:21267068
- Kyat1: (TS23, RNA in situ) PMID:21267068
- Pbx3: (TS24, RNA in situ) PMID:16434237; (TS23, RNA in situ) PMID:16434237
- Camsap2: (TS23, RNA in situ) PMID:21267068
- Kif3c: (TS23, RNA in situ) PMID:21267068
- Cd200: (TS23, RNA in situ) PMID:21267068
- Foxm1: (TS27, RNA in situ) PMID:18270576; (TS24, RNA in situ) PMID:18270576; 1 more
- Nes: (TS25, immunohistochemistry) PMID:10842089; (TS27, immunohistochemistry) PMID:15893976; 3 more
- Fat1 (FAT atypical cadherin 1): (TS20, RNA in situ) PMID:30862798; (TS17, RNA in situ) PMID:30862798; 1 more
- Mir296: (TS23, RNA in situ) PMID:21267068
- Tonsl: (TS23, RNA in situ) PMID:21267068
- Chgb: (TS23, RNA in situ) PMID:21267068
- Tpm4: (TS20, RNA in situ) PMID:18270576; (TS24, RNA in situ) PMID:18270576; 1 more
- Ndrg4: (TS23, RNA in situ) PMID:21267068
- Nrbp2: (TS22, RNA in situ) PMID:18619852
- Pim2: (TS25, RNA in situ) PMID:10713710
- Bcl7a: (TS23, RNA in situ) PMID:21267068
- Syt13: (TS23, RNA in situ) PMID:21267068
- Mkrn3: (TS23, RNA in situ) PMID:21267068
- Nmnat2 (nicotinamide nucleotide adenylyltransferase 2): (TS23, RNA in situ) PMID:21267068
- Npepps: (TS23, RNA in situ) PMID:21267068
- Sh3rf2: (TS23, RNA in situ) PMID:21267068
- Prnp: (TS23, RNA in situ) PMID:21267068
- Avl9: (TS23, RNA in situ) PMID:21267068
- Hhip: (TS23, RNA in situ) PMID:34353359
- Whrn: (TS24, RNA in situ) PMID:16434480; (TS26, RNA in situ) PMID:16434480
- Zmat4: (TS23, RNA in situ) PMID:21267068
- Itfg1: (TS23, RNA in situ) PMID:21267068
- Mapk8ip1: (TS23, RNA in situ) PMID:21267068
- Pcp4: (TS25, RNA in situ) PMID:12609609
- Tcf25: (TS23, RNA in situ) PMID:21267068
- E130308A19Rik: (TS23, RNA in situ) PMID:21267068
- Mir207: (TS23, RNA in situ) PMID:21267068
- Gpr85: (TS23, RNA in situ) PMID:21267068
- Ciapin1: (TS23, RNA in situ) PMID:21267068
- Cadps: (TS23, RNA in situ) PMID:21267068
- Csrp2: (TS23, RNA in situ) PMID:21267068
- Mex3a: (TS23, RNA in situ) PMID:21267068
- Neurod4: (TS23, RNA in situ) PMID:21267068; (TS20, RNA in situ) PMID:24148613
- Vldlr: (TS23, RNA in situ) PMID:21267068
- E2f4: (TS26, RNA in situ) PMID:9376316; (TS20, RNA in situ) PMID:9376316; 4 more
- Rnu4atac: (TS20, RNA in situ) PMID:25492806; (TS22, RNA in situ) PMID:25492806
- Rusc1: (TS23, RNA in situ) PMID:21267068
- Tulp4: (TS23, RNA in situ) PMID:21267068
- Adam11: (TS23, RNA in situ) PMID:21267068
- Aspa: (TS23, RNA in situ) PMID:21267068
- Adcyap1 (adenylate cyclase activating polypeptide 1): (TS23, RNA in situ) PMID:21267068
- Acaca: (TS23, RNA in situ) PMID:21267068
- Ugt1a6a: (TS23, RNA in situ) PMID:21267068
- Zfp664: (TS23, RNA in situ) PMID:21267068
- Schip1: (TS23, RNA in situ) PMID:21267068
- Ctxn1: (TS23, RNA in situ) PMID:21267068
- Nedd4l (neural precursor cell expressed, developmentally down-regulated gene 4-like): (TS23, RNA in situ) PMID:21267068
- Dach2: (TS20, RNA in situ) PMID:11287190
- Mir490: (TS23, RNA in situ) PMID:21267068
- Arl8a: (TS23, RNA in situ) PMID:21267068
- Cxadr: (TS23, RNA in situ) PMID:21267068
- Ebf1 (early B cell factor 1): (TS21, RNA in situ) PMID:9389446
- Hmga1: (TS23, RNA in situ) PMID:21267068
- Lhx1: (TS27, immunohistochemistry) PMID:22411557; (TS25, immunohistochemistry) PMID:22411557; 3 more
- Tm9sf3: (TS28, immunohistochemistry) PMID:38719197
- Tlcd3b: (TS23, RNA in situ) PMID:21267068
- Vwa5b2: (TS23, RNA in situ) PMID:21267068
- Stk25: (TS23, RNA in situ) PMID:21267068; (TS23, immunohistochemistry) PMID:34518307
- Six3: (TS17, RNA in situ) PMID:17140559; (TS20, RNA in situ) PMID:9883582; 5 more
- Madd (MAP-kinase activating death domain): (TS23, RNA in situ) PMID:21267068
- D630045J12Rik: (TS23, RNA in situ) PMID:21267068
- Hey1: (TS25, RNA in situ) PMID:10415358; (TS20, RNA in situ) PMID:24148613
- Lmod3: (TS23, RNA in situ) PMID:21267068
- Chrna3 (cholinergic receptor, nicotinic, alpha polypeptide 3): (TS23, RNA in situ) PMID:21267068
- Rtn1: (TS23, RNA in situ) PMID:21267068
- Isl2 (insulin related protein 2 (islet 2)): (TS24, immunohistochemistry) PMID:13678579
- Srgap3: (TS19, RNA in situ) PMID:19137586; (TS20, RNA in situ) PMID:19137586
- Zbed6 (zinc finger, BED type containing 6): (TS23, RNA in situ) PMID:21267068
- Pcsk1n: (TS23, RNA in situ) PMID:21267068
- Itga4: (TS21, immunohistochemistry) PMID:7526952
- Ebf3: (TS23, RNA in situ) PMID:21267068
- Sncg: (TS23, RNA in situ) PMID:21267068
- Scrt2: (TS23, RNA in situ) PMID:21267068
- Ackr1: (TS23, RNA in situ) PMID:21267068
- Gpr162 (G protein-coupled receptor 162): (TS23, RNA in situ) PMID:21267068
- Pou4f2: (TS22, knock-in reporter) PMID:32741043; (TS20, immunohistochemistry) PMID:27532212; 13 more
- Id2: (TS24, RNA in situ) PMID:8989524
- Gli1: (TS23, RNA in situ) PMID:34353359; (TS23, RNA in situ) PMID:12385751; 1 more
- Tmem63b: (TS23, RNA in situ) PMID:21267068
- Tnks: (TS23, RNA in situ) PMID:21267068
- Stau2: (TS23, RNA in situ) PMID:21267068
- Gap43: (TS22, immunohistochemistry) PMID:24040182
- Ndufs1: (TS23, RNA in situ) PMID:21267068
- Dazap2: (TS23, RNA in situ) PMID:21267068
- Smarca4: (TS23, RNA in situ) PMID:7904967; (TS23, RNA in situ) PMID:21267068
- Mical3: (TS23, RNA in situ) PMID:21267068
- Slc27a1 (solute carrier family 27 (fatty acid transporter), member 1): (TS23, RNA in situ) PMID:21267068
- Txnrd1: (TS23, RNA in situ) PMID:21267068
- Gja4: (TS21, immunohistochemistry) PMID:39334940; (TS23, immunohistochemistry) PMID:39334940
- Rab11fip3: (TS23, RNA in situ) PMID:17089410
- Septin3 (septin 3): (TS23, RNA in situ) PMID:21267068
- Pcdhb9: (TS23, RNA in situ) PMID:21267068
- Plxna4: (TS24, RNA in situ) PMID:12591607
- Gja1: (TS21, immunohistochemistry) PMID:39334940; (TS23, immunohistochemistry) PMID:39334940
- Pcdhb3: (TS23, RNA in situ) PMID:21267068
- Acly: (TS23, RNA in situ) PMID:21267068
- Plat: (TS24, immunohistochemistry) PMID:15978259; (TS19, immunohistochemistry) PMID:15978259; 1 more
- Irx2: (TS23, RNA in situ) PMID:21267068; (TS24, RNA in situ) PMID:10704856
- Mir300: (TS23, RNA in situ) PMID:21267068
- Mir574 (microRNA 574): (TS23, RNA in situ) PMID:21267068
- Hs6st1: (TS23, RNA in situ) PMID:21267068; (TS22, RNA in situ) PMID:21951307
- Ackr3 (atypical chemokine receptor 3): (TS20, RNA in situ) PMID:38095299
- Gnb4: (TS23, RNA in situ) PMID:21267068
- Agap1 (ArfGAP with GTPase domain, ankyrin repeat and PH domain 1): (TS23, RNA in situ) PMID:21267068
- Phyhipl: (TS23, RNA in situ) PMID:21267068
- Zfp385a: (TS23, RNA in situ) PMID:21267068
- Atcay: (TS23, RNA in situ) PMID:21267068
- Ncoa6: (TS23, RNA in situ) PMID:21267068
- Syp (synaptophysin): (TS20, immunohistochemistry) PMID:19544586
- Rab21: (TS23, RNA in situ) PMID:21267068
- Pcyt1b: (TS23, RNA in situ) PMID:21267068
- Gapdh: (TS27, RNA in situ) PMID:11180952; (TS24, RNA in situ) PMID:11180952; 1 more
- Nr2e1: (TS23, RNA in situ) PMID:21267068
- Fkbp15: (TS23, RNA in situ) PMID:21267068
- Atxn2: (TS23, RNA in situ) PMID:21267068
- Ina: (TS23, RNA in situ) PMID:21267068
- Wdr37: (TS23, RNA in situ) PMID:21267068
- Cbx1: (TS23, RNA in situ) PMID:21267068
- Pde10a (phosphodiesterase 10A): (TS23, RNA in situ) PMID:21267068
- Iglon5: (TS23, RNA in situ) PMID:21267068
- Dpysl3: (TS23, RNA in situ) PMID:21267068
- Stx12: (TS23, RNA in situ) PMID:21267068
- Aacs: (TS23, RNA in situ) PMID:21267068
- Gripap1: (TS23, RNA in situ) PMID:21267068
- Lad1: (TS23, RNA in situ) PMID:21267068
- Mrps27: (TS23, RNA in situ) PMID:21267068
- Kifap3: (TS23, RNA in situ) PMID:21267068
- Pmfbp1: (TS23, RNA in situ) PMID:21267068
- Onecut1 (one cut domain, family member 1): (TS23, RNA in situ) PMID:21267068
- Prickle1: (TS28, knock-in reporter) PMID:23420014
- Nrf1: (TS24, knock-in reporter) PMID:30333037; (TS27, knock-in reporter) PMID:30333037; 2 more
- Mir668 (microRNA 668): (TS23, RNA in situ) PMID:21267068
- Mmp24: (TS23, RNA in situ) PMID:21267068
- Vps8: (TS23, RNA in situ) PMID:21267068
- Pcbp3: (TS23, RNA in situ) PMID:21267068
- Plce1: (TS22, immunohistochemistry) PMID:12752375
- Pkia: (TS23, RNA in situ) PMID:21267068
- Crx: (TS20, RNA in situ) PMID:28288836; (TS23, RNA in situ) PMID:21267068; 3 more
- Nrxn3: (TS23, RNA in situ) PMID:21267068
- Acsl6: (TS23, RNA in situ) PMID:21267068
- Ccdc148: (TS23, RNA in situ) PMID:21267068
- Gba2: (TS23, RNA in situ) PMID:21267068
- Samd10: (TS23, RNA in situ) PMID:21267068
- Rtl8b: (TS23, RNA in situ) PMID:21267068
- Narf (nuclear prelamin A recognition factor): (TS23, RNA in situ) PMID:21267068
- Maml1: (TS24, RNA in situ) PMID:18270576; (TS27, RNA in situ) PMID:18270576; 1 more
- Acss2: (TS23, RNA in situ) PMID:21267068
- Gm6676: (TS23, RNA in situ) PMID:21267068
- Mapk10: (TS23, RNA in situ) PMID:21267068
- Cdc7: (TS23, RNA in situ) PMID:21267068
- Smim14: (TS23, RNA in situ) PMID:21267068
- Ppp2r2b (protein phosphatase 2, regulatory subunit B, beta): (TS23, immunohistochemistry) PMID:18432318; (TS23, RNA in situ) PMID:21267068
- Dnajb5: (TS23, RNA in situ) PMID:21267068
- Bkgd: (TS23, RNA in situ) PMID:21267068
- C2cd2l (C2 calcium-dependent domain containing 2-like): (TS23, RNA in situ) PMID:21267068
- A330009N23Rik: (TS23, RNA in situ) PMID:21267068
- Sema6a: (TS23, RNA in situ) PMID:21267068; (TS24, RNA in situ) PMID:9204478
- Usf1: (TS23, RNA in situ) PMID:21267068
- Rlbp1: (TS27, RNA in situ) PMID:18270576
- Ndfip2: (TS23, RNA in situ) PMID:21267068
- Ephb3: (TS23, RNA in situ) PMID:21267068
- Rit2: (TS23, RNA in situ) PMID:21267068
- Ngfr: (TS27, immunohistochemistry) PMID:19459208; (TS23, immunohistochemistry) PMID:9895316; 1 more
- Dusp1 (dual specificity phosphatase 1): (TS23, RNA in situ) PMID:21267068
- Klhl9: (TS23, RNA in situ) PMID:21267068
- Il1rapl1: (TS23, RNA in situ) PMID:21267068
- Pcdhb22: (TS28, immunohistochemistry) PMID:18279309
- Trim62: (TS23, RNA in situ) PMID:21267068
- Cd59a: (TS23, RNA in situ) PMID:21267068
- Tia1: (TS26, RNA in situ) PMID:8759725; (TS24, RNA in situ) PMID:8759725
- Lcor: (TS23, RNA in situ) PMID:21267068
- Prdm8: (TS26, immunohistochemistry) PMID:19616129
- Pax2: (TS23, RNA in situ) PMID:9883582; (TS21, RNA in situ) PMID:9883582; 3 more
- Hectd4: (TS23, RNA in situ) PMID:21267068
- Tjp1 (tight junction protein 1): (TS27, immunohistochemistry) PMID:26755700; (TS22, immunohistochemistry) PMID:19447104
- Map4k4: (TS23, RNA in situ) PMID:21267068; (TS20, RNA in situ) PMID:11967148
- Wdfy3 (WD repeat and FYVE domain containing 3): (TS23, RNA in situ) PMID:21267068
- Mir297a-4: (TS23, RNA in situ) PMID:21267068
- Six3os1: (TS22, RNA in situ) PMID:21936910
- Lrp11: (TS23, RNA in situ) PMID:21267068
- Ctnnb1: (TS20, immunohistochemistry) PMID:12422411
- Ptpru: (TS22, RNA in situ) PMID:9510027
- Id1: (TS24, RNA in situ) PMID:1426618; (TS24, RNA in situ) PMID:8989524
- Mir291b: (TS23, RNA in situ) PMID:21267068
- Tspan13: (TS23, RNA in situ) PMID:21267068
- Chd7: (TS22, RNA in situ) PMID:30277262; (TS23, immunohistochemistry) PMID:36343670; 1 more
- Tecr (trans-2,3-enoyl-CoA reductase): (TS23, RNA in situ) PMID:21267068
- Pdgfrb: (TS22, immunohistochemistry) PMID:7649812
- Kpna2: (TS27, RNA in situ) PMID:18270576; (TS27, RNA in situ) PMID:11180952; 4 more
- Hmg20a: (TS23, RNA in situ) PMID:21267068
- Arfgef3: (TS23, RNA in situ) PMID:21267068
- Rab8a (RAB8A, member RAS oncogene family): (TS26, immunohistochemistry) PMID:20592197
- Zfp811: (TS23, RNA in situ) PMID:21267068
- Gabbr1: (TS23, RNA in situ) PMID:21267068
- Fstl4: (TS23, RNA in situ) PMID:21267068
- Klhl28: (TS23, RNA in situ) PMID:21267068
- Akna: (TS23, RNA in situ) PMID:21267068
- Id4: (TS24, RNA in situ) PMID:8989524
- Mpdz: (TS23, RNA in situ) PMID:21267068
- Por: (TS23, RNA in situ) PMID:21267068
- Klhdc8a: (TS23, RNA in situ) PMID:21267068
- Stxbp1: (TS20, RNA in situ) PMID:9817915
- Wasf3 (WASP family, member 3): (TS23, RNA in situ) PMID:21267068
- Sgo1: (TS20, knock-in reporter) PMID:28465207
- Prkd2: (TS26, RNA in situ) PMID:16377259
- Arhgap21: (TS23, RNA in situ) PMID:21267068
- Olfm1: (TS23, RNA in situ) PMID:21267068
- Dner: (TS23, RNA in situ) PMID:21267068
- Prdm15: (TS23, RNA in situ) PMID:21267068
- Pou5f1: (TS27, RNA in situ) PMID:18765667
- Ckb: (TS23, RNA in situ) PMID:21267068
- Nova2: (TS23, RNA in situ) PMID:21267068
- Aldh1a1: (TS20, RNA in situ) PMID:11013254; (TS17, immunohistochemistry) PMID:12808103; 1 more
- Pank1: (TS23, RNA in situ) PMID:21267068
- Shisal1: (TS23, RNA in situ) PMID:21267068
- Gde1: (TS23, RNA in situ) PMID:21267068
- Rrm2: (TS20, RNA in situ) PMID:18270576; (TS27, RNA in situ) PMID:18270576; 1 more
- Acot7: (TS23, RNA in situ) PMID:21267068
- Eif4e3: (TS23, RNA in situ) PMID:21267068
- Apbb1: (TS23, RNA in situ) PMID:21267068
- Cpap: (TS23, RNA in situ) PMID:21267068
- Xpr1: (TS23, RNA in situ) PMID:21267068
- Septin5: (TS23, RNA in situ) PMID:10940632
- Malt1: (TS23, RNA in situ) PMID:21267068
- Phf14: (TS23, RNA in situ) PMID:21267068
- Mir188: (TS23, RNA in situ) PMID:21267068
- Gpr55: (TS22, immunohistochemistry) PMID:26730399; (TS22, RNA in situ) PMID:26730399
- Edn1: (TS24, RNA in situ) PMID:11180952
- Gm16434: (TS23, RNA in situ) PMID:21267068
- Smurf1: (TS23, RNA in situ) PMID:21267068
- Prkd3: (TS26, RNA in situ) PMID:16377259
- Pcdhb8: (TS23, RNA in situ) PMID:21267068
- Pou6f2: (TS23, RNA in situ) PMID:21267068; (TS24, immunohistochemistry) PMID:29370175; 1 more
- C130070B15Rik: (TS23, RNA in situ) PMID:21267068
- Sez6l2: (TS23, RNA in situ) PMID:21267068
- Ubr5: (TS23, RNA in situ) PMID:21267068
- Dll1: (TS25, RNA in situ) PMID:19191219; (TS27, RNA in situ) PMID:18270576; 5 more
- Celsr3: (TS23, RNA in situ) PMID:21267068
- Tas2r143 (taste receptor, type 2, member 143): (TS23, RNA in situ) PMID:21267068
- AU021063 (expressed sequence AU021063): (TS23, RNA in situ) PMID:21267068
- Satb1: (TS23, RNA in situ) PMID:21267068
- Trappc14: (TS23, RNA in situ) PMID:21267068
- Btg2 (BTG anti-proliferation factor 2): (TS20, RNA in situ) PMID:18270576; (TS23, RNA in situ) PMID:21267068; 2 more
- Kif21b (kinesin family member 21B): (TS23, RNA in situ) PMID:21267068
- Tubg1: (TS26, immunohistochemistry) PMID:20592197; (TS22, immunohistochemistry) PMID:18239929; 1 more
- Six2: (TS23, RNA in situ) PMID:21267068
- Tbpl1: (TS23, RNA in situ) PMID:21267068
- Mir484: (TS23, RNA in situ) PMID:21267068
- Gabrb3: (TS23, RNA in situ) PMID:21267068
- Mybl1 (Myb proto-oncogene like 1): (TS23, RNA in situ) PMID:21267068; (TS20, RNA in situ) PMID:8570177; 3 more
- Pou4f1: (TS26, immunohistochemistry) PMID:16815098; (TS21, immunohistochemistry) PMID:27532212; 5 more
- E2f2: (TS26, RNA in situ) PMID:9376316; (TS22, RNA in situ) PMID:9376316; 1 more
- Xpnpep2: (TS23, RNA in situ) PMID:21267068
- Hmgn1: (TS27, immunohistochemistry) PMID:18502697; (TS28, immunohistochemistry) PMID:18502697
- Ppp2r2a: (TS23, immunohistochemistry) PMID:18432318
- Snap29: (TS23, RNA in situ) PMID:21267068
- Mtmr6: (TS23, RNA in situ) PMID:21267068
- Rgs16: (TS23, RNA in situ) PMID:21267068
- Nav2: (TS23, RNA in situ) PMID:21267068
- Riok3: (TS23, RNA in situ) PMID:21267068
- Tbx2: (TS22, RNA in situ) PMID:11726608; (TS19, RNA in situ) PMID:19576202
- Foxi2: (TS26, RNA in situ) PMID:16289364
- Bcat1: (TS23, RNA in situ) PMID:21267068
- Cbfa2t2: (TS23, RNA in situ) PMID:21267068
- Acsl4: (TS23, RNA in situ) PMID:21267068
- Slc8a1: (TS23, RNA in situ) PMID:21267068
- Stradb: (TS23, RNA in situ) PMID:21267068
- Dlg4: (TS23, RNA in situ) PMID:21267068
- Slc6a1: (TS28, immunohistochemistry) PMID:22411557; (TS23, RNA in situ) PMID:21267068
- Kbtbd4: (TS23, RNA in situ) PMID:21267068
- Ndfip1: (TS23, RNA in situ) PMID:21267068
- Stat3: (TS27, immunohistochemistry) PMID:15366002
- Pfkfb3: (TS23, RNA in situ) PMID:21267068
- Fgd4: (TS23, RNA in situ) PMID:21267068
- Plxna3: (TS23, RNA in situ) PMID:21267068; (TS24, RNA in situ) PMID:11241833
- Klc1: (TS23, RNA in situ) PMID:21267068
- Polr3k: (TS23, RNA in situ) PMID:21267068
- Hs3st2: (TS23, RNA in situ) PMID:21267068
- Prpsap2: (TS23, RNA in situ) PMID:21267068
- Tex2: (TS23, RNA in situ) PMID:21267068
- Morn4: (TS23, RNA in situ) PMID:21267068
- Efnb2: (TS21, immunohistochemistry) PMID:15240555; (TS24, immunohistochemistry) PMID:13678579; 1 more
- Tusc3: (TS23, RNA in situ) PMID:21267068
- Dclk2: (TS23, RNA in situ) PMID:21267068
- Tnmd: (TS24, immunohistochemistry) PMID:12714610
- Pou4f3: (TS23, RNA in situ) PMID:21267068
- Rnf7: (TS24, RNA in situ) PMID:29361558
- Ntm: (TS23, RNA in situ) PMID:21267068
- Hmgb2: (TS23, RNA in situ) PMID:21267068
- Mir297a-2: (TS23, RNA in situ) PMID:21267068
- Neurod1: (TS23, RNA in situ) PMID:21267068; (TS20, RNA in situ) PMID:28288836; 1 more
- Dynll2: (TS23, RNA in situ) PMID:21267068
- Cotl1: (TS23, RNA in situ) PMID:21267068
- Nlk: (TS20, RNA in situ) PMID:9817915
- Gpsm2: (TS26, RNA in situ) PMID:19122831; (TS28, immunohistochemistry) PMID:19122831; 10 more
- Reln: (TS21, immunohistochemistry) PMID:39334940; (TS25, RNA in situ) PMID:9182958
- Hs6st3: (TS22, RNA in situ) PMID:21951307
- Fam89b: (TS23, RNA in situ) PMID:21267068
- Mapk11: (TS23, RNA in situ) PMID:21267068
- Mir210: (TS23, RNA in situ) PMID:21267068
- Fgf12: (TS24, RNA in situ) PMID:9232594
- Kif5a: (TS23, RNA in situ) PMID:21267068
- Hip1r: (TS23, immunohistochemistry) PMID:24712472; (TS23, RNA in situ) PMID:21267068
- Polb: (TS23, RNA in situ) PMID:21267068
- Cacnb3: (TS23, RNA in situ) PMID:21267068
- Samd7: (TS23, RNA in situ) PMID:21267068
- Crym (crystallin, mu): (TS24, RNA in situ) PMID:18270576; (TS27, RNA in situ) PMID:18270576
- Rdh10: (TS26, RNA in situ) PMID:18399539
- Mfng: (TS23, RNA in situ) PMID:21267068
- Arrb1: (TS23, RNA in situ) PMID:21267068
- Vopp1 (vesicular, overexpressed in cancer, prosurvival protein 1): (TS23, RNA in situ) PMID:21267068
- Acvr1b: (TS23, RNA in situ) PMID:21267068
- Plxna1: (TS24, RNA in situ) PMID:11241833
- Tbx5: (TS20, RNA in situ) PMID:11456441; (TS22, RNA in situ) PMID:11456441; 2 more
- Pawr: (TS23, RNA in situ) PMID:21267068
- Lss: (TS23, RNA in situ) PMID:21267068
- Hsp90ab1: (TS22, RNA in situ) PMID:8974842; (TS26, RNA in situ) PMID:8974842; 3 more
- Jup: (TS23, RNA in situ) PMID:21267068
- Phf6 (PHD finger protein 6): (TS23, RNA in situ) PMID:17698420
- Thra: (TS24, RNA in situ) PMID:11180952; (TS26, RNA in situ) PMID:11180952
- Akap11: (TS23, RNA in situ) PMID:21267068
- Pea15a: (TS23, RNA in situ) PMID:21267068
- Ccer1: (TS23, RNA in situ) PMID:21267068
- Mir291a: (TS23, RNA in situ) PMID:21267068
- Lrrn3: (TS23, RNA in situ) PMID:21267068
- Prkar2b: (TS23, RNA in situ) PMID:21267068
- Sox2: (TS21, immunohistochemistry) PMID:24839873; (TS27, immunohistochemistry) PMID:22411557; 4 more
- Unc13a: (TS23, RNA in situ) PMID:21267068
- Osbpl8: (TS23, RNA in situ) PMID:21267068
- Daam1 (dishevelled associated activator of morphogenesis 1): (TS22, RNA in situ) PMID:15464228
- Nhs: (TS22, immunohistochemistry) PMID:19447104
- Rhbdl3: (TS20, RNA in situ) PMID:18270576; (TS27, RNA in situ) PMID:18270576; 1 more
- Shc2: (TS23, RNA in situ) PMID:21267068
- Enkd1: (TS23, RNA in situ) PMID:21267068
- Arf4: (TS23, RNA in situ) PMID:21267068
- Ppp2r5b: (TS23, RNA in situ) PMID:21267068
- Bcl2: (TS26, immunohistochemistry) PMID:8030757; (TS27, immunohistochemistry) PMID:8030757; 1 more
- Fyn: (TS27, RNA in situ) PMID:11180952; (TS24, RNA in situ) PMID:11180952; 1 more
- Nhlh2: (TS22, knock-in reporter) PMID:17004922; (TS22, RNA in situ) PMID:14623245; 1 more
- Pttg1: (TS27, RNA in situ) PMID:18270576; (TS24, RNA in situ) PMID:18270576; 1 more
- Gm5648: (TS23, RNA in situ) PMID:21267068
- Dlx1 (distal-less homeobox 1): (TS23, RNA in situ) PMID:21267068
- Tsbp1: (TS23, RNA in situ) PMID:21267068
- Nnat: (TS23, RNA in situ) PMID:21267068; (TS20, immunohistochemistry) PMID:28038958
- Arnt2: (TS23, RNA in situ) PMID:12502753
- Kcna6 (potassium voltage-gated channel, shaker-related, subfamily, member 6): (TS23, RNA in situ) PMID:21267068
- Abhd2: (TS23, RNA in situ) PMID:21267068
- Cyb5r4: (TS23, RNA in situ) PMID:21267068
- Nr3c1: (TS28, RT-PCR) PMID:30698747
- Aplp1: (TS23, RNA in situ) PMID:21267068
- Apc2: (TS23, RNA in situ) PMID:15018807; (TS23, RNA in situ) PMID:21267068
- Arglu1: (TS28, RT-PCR) PMID:30698747
- E2f1: (TS22, RNA in situ) PMID:9376316; (TS23, RNA in situ) PMID:9376316; 1 more
- Ist1: (TS23, RNA in situ) PMID:21267068
- Mmp17: (TS22, knock-in reporter) PMID:28926609
- Ivns1abp: (TS23, RNA in situ) PMID:21267068
- Dlgap4: (TS23, RNA in situ) PMID:21267068
- Nrxn1: (TS23, RNA in situ) PMID:21267068
- Xlr3a: (TS23, RNA in situ) PMID:21267068
- Nfasc: (TS23, RNA in situ) PMID:21267068
- Npdc1: (TS23, RNA in situ) PMID:21267068
- Dpf3: (TS23, RNA in situ) PMID:21267068
- Arhgap11a: (TS23, RNA in situ) PMID:21267068
- Ppp2r1b: (TS23, immunohistochemistry) PMID:18432318
- Syt1: (TS23, RNA in situ) PMID:21267068
- Crebbp: (TS26, immunohistochemistry) PMID:10610021
- St18: (TS21, RNA in situ) PMID:24214099
- Clip2: (TS23, RNA in situ) PMID:21267068

Identifier: EMAPA:18590
Parent terms: part of retina
Child terms with annotated genes: neural retinal epithelium (502); retina layer (1612)
